Organism: Homo sapiens
Source: miEAA, miRTarBase mature

microRNAs (1):
- hsa-miR-335-5p

microRNA set: ZNF804B
